Organism: Homo sapiens
Source: TFLink, small- and large-scale evidence (part 2 of 2)

Targets, continued:
ATP6AP1, TEX15, PSMD14, RBMX2, CDC5L, DYNC2I1, CCDC59, TTC1, COPS2, CHMP2A, SFT2D1, ZNF263, TAF6, RREB1, CDCA5, DICER1, ZBTB45, SIGLECL1, TMBIM6, SLC31A1, CSNK1G2, TUBGCP6, RTRAF, EPOR, COG3,
CPEB1, CAAP1, FLCN, TENM4, CCNH, SH3TC1, HYAL3, XPNPEP1, SPNS1, PRKAG2, TCEA1, TRIM46, RANBP1, SLC39A13, CCZ1, SLC27A5, MCCC1, MAPDA, HNRNPU, EEF1E1-BLOC1S5, SNX2, PTPRM, PAK1, ZNF680, NRN1L,
SHLD3, KRT6C, C2CD2L, ECT2, GARNL3, SLC24A1, TROAP, SMYD1, POLR2D, MAD1L1, DR1, ECI2, SKIC2, LEMD1, CDK5RAP1, RBM22, STMP1, RAD9B, SAFB, MT1E, SLC35A1, CAND1, SLC7A7, ROR2, CASKIN2,
CMTR1, LARP7, CTNND1, GOLT1B, RHBDD3, MMS22L, NELFB, RFFL, ARMC5, CALCOCO1, FGGY, ERVK3-1, SARNP, TUBB4B, ZZEF1, GOPC, RPL10A, ZNF524, VPS53, USP10, SV2C, MGST3, PDAP1, SFXN5, PCDH12,
AGPAT1, FAM81B, TCERG1, IQGAP3, NFX1, ENY2, TRPV2, BCCIP, EOLA1, CEPT1, CXCL8, LIPH, YRDC, YARS1, ZBTB3, DYNC1LI2, ELOC, SDE2, XPO4, RRAGA, ALG11, SHC1, LIMA1, NIPAL2, SLC33A2,
PCLAF, IFT56, CENPB, GLMP, CYC1, CYTH3, LLPH, SP8, SNRPC, NDUFS5, RAB27A, EIF2D, ATP5MC2, MRPL46, LYPLAL1, NXPE3, RARS2, RHOBTB3, EDF1, ABHD5, THUMPD1, STX8, ZNF585B, PLEKHH3, E2F3,
DIAPH3, SUCLA2, DLL1, ZNF383, SEM1, RNF26, RAB33B, TACC2, SPAG16, WDR74, DDX49, LAMTOR1, ISCU, EEA1, FIBP, PLD2, SLC25A44, SH2D2A, SMARCA2, PPP1R13L, KIF18B, KHDRBS1, SLC2A8, EMC1, CARHSP1,
EEF1A1, MME, CHADL, ZBTB40, TNPO2, HEXIM2, TRAIP, RNF121, CLCA2, ZFPM2, ARFGAP3, GNAS, RPL27A, MEIS1, TRMT5, EIF4B, NARS1, RICTOR, HELB, RNF11, C3AR1, TIMM23B, FERMT3, SEC23A, GP5,
CLEC3B, PNMA8A, GEMIN5, EAF2, RNF168, WWTR1, NLK, MCAT, TOMM22, EIF2B1, TBC1D15, NAPA, GLA, INVS, PTGR2, COASY, UBE2D4, USP27X, VPS41, CCDC34, ASF1B, CLPTM1L, PAPSS2, RRP15, DDX41,
ZCRB1, CRYM, TSPAN4, CNTRL, TEX10, MAPT, CARINH, PTGES3, TCP1, NGRN, GNE, PPAN, ATG7, NLGN2, ATG4C, ABHD16A, HMOX2, TLK2, EMC3, BRI3, MKRN3, RPL27, MMP13, CMSS1, NUS1,
PIN4, MAP4K1, ZSCAN9, POLR2G, MED28, ESCO2, PPP1R11, CNTD1, ATP6V1E2, COMMD3-BMI1, ZMYND8, TRAP1, RIC8B, DPH2, TECR, MDN1, LIN54, NDUFA12, POLG, CCDC124, RNF216, GPX2, UQCR10, PRPF40B, ZBTB6,
TTI2, HSD17B4, SLC75A1, LMTK2, ARFRP1, GP6, SYT7, TATDN3, ACP3, BET1L, GABRR2, CSTF2T, SNF8, LARS1, ZNF79, ATF7, ELOVL5, LETMD1, NR4A1, SUPT4H1, RPS6KB2, LMO4, CHLSN, TXNL1, FAM161B,
ZCCHC14, THTPA, UBASH3A, NDUFB1, HECTD3, LRRC8A, BRAF, N4BP1, RRM2, TOMM40, GABPA, NFS1, FADS2, PEX1, RPL7, SLC38A10, ZNF562, MED20, UBAC1, CCT6A, PIDD1, BMP1, RBBP5, KAZN, DNAJC7,
SCAMP2, CCL26, MPV17L2, NBEAL1, INIP, ADAM29, PSMA6, TSC2, GINS3, PDE6D, ATP6V1C1, MRPL49, ACVR1, LNX1, DBNL, NDUFA7, ZNF394, SKA3, RCE1, YWHAG, GALM, SRSF11, TCEANC2, WDR7, ZNF276,
METTL2A, SELENOK, BCAT1, RPS6KB1, CHCHD1, NDUFB7, PSD4, ZNF234, MARS1, GPR155, ATG3, ALDH1L1, CYB561, PTCD3, HGS, RPL12, ATP13A3, VPS8, AFG2B, ZNF507, SENP6, IRGQ, NFE2L3, HIPK1, MOSPD1,
DNM2, TTI1, SLC7A8, KRT15, CYLD, SDF2, ZSCAN31, MTERF3, TRMT10A, GOLGA7, TGIF1, COX15, CCDC80, HOXB3, ZNF558, CNPPD1, SEMA4C, AP1M1, PDRG1, PRKAA1, TXNL4B, TMEM11, DHPS, IGF2BP3, ATAD3B,
CLPX, ROPN1L, CHRNA6, MBTPS2, ALG1, DMTN, RPUSD2, MRPL4, UQCC1, AIF1, APEX1, SSX5, TMEM209, SLFN12, BZW2, HPX, TMEM147, KLHDC3, RBM25, CFAP57, SNU13, FXR1, RAE1, HNRNPF, CCDC66,
CAPN10, RNH1, SF3B3, ZER1, MTPN, GLB1L3, GTF3C5, KLHDC8A, UBE2A, ELL, NOCT, MYDGF, RBM27, PABIR3, LMBRD2, CHD3, WDR53, C19orf44, VIPAS39, GAR1, SP1, RHOT2, TCF4, NUP107, EIF5A,
FBXO15, ZNF616, UQCRB, LRRC14, EXTL2, SULT1A1, NMT1, CWF19L2, IFRD1, MTX3, OXR1, TMED2, SPRYD4, BLOC1S2, TRAPPC2B, CTU2, UBE2B, CACNA1D, CEP57, RPL31, ARHGAP17, NSMCE3, ZC2HC1C, TVP23B, GH1,
SYMPK, ZDHHC2, JADE2, UHRF2, ITGB3BP, ARHGAP1, JOSD2, TUBGCP2, GABRE, APPL2, TRIP11, NUBP2, LRTOMT, FOS, MAP1LC3B2, ANAPC5, RPLP0, ST13, NDUFS7, POM121, PLEKHM1, TMEM223, VAMP8, NNMT, POLA1,
KIFBP, ABCD4, BORCS8, SLC10A3, FBXL12, FMO4, TFRC, LUZP1, CREB1, HNRNPH2, POLI, HADHA, MAP3K7, MRPS18B, OGG1, DARS1, HARBI1, RMI1, TECPR1, GEN1, STX6, LRRC8B, STEEP1, IMP3, BBS2,
ALKBH1, RAD51AP1, RNASEK-C17orf49, NDUFA9, ZSWIM8, AKT2, METTL14, RAPGEF2, ATG4D, MAN2C1, SOCS4, RAB18, FBXO28, POLDIP2, IL22, PDIA4, C1orf198, RMC1, KALRN, JAGN1, MSTO1, MYBPHL, FBXW8, SLC25A46, REXO1,
PIP4P1, MPP1, MTTP, SNX16, EIF5B, CEP295, ERMAP, SPC24, COL7A1, PSMD1, SLBP, GPR137, PRKDC, TMEFF2, BCL10, IGFALS, P2RY12, USF1, PEX14, DHX35, TNPO3, FAM168B, ZNF608, ZNF557, SLC25A16,
TMEM138, RGS20, RBM7, COL10A1, EXOSC1, EHF, TMED5, SKIC8, GSR, ACTR1B, MORN1, GADD45A, HTD2, BLVRB, UFL1, TMEM127, ZCCHC7, HS1BP3, SRRD, UPF2, ARHGEF6, AKTIP, AGBL4, GPR146, PSMA2,
KNTC1, MED1, COQ9, SOHLH2, SFI1, CENPP, EDRF1, ABI2, ACTR3C, RANBP6, DHFR2, CNPY2, TNRC18, CACNB2, LIG1, PIGBOS1, RNF145, AMOTL1, DHRS9, NDUFAF5, PDK2, TRIM47, CNOT10, ZC3HC1, AATF,
S100A2, TFE3, NDUFA5, SDAD1, CRTAP, ASPH, NOC4L, CSMD1, GSKIP, NOP58, BRD7, LPXN, RO60, C1orf122, CACTIN, GBE1, FRS2, ZNF213, SEC22A, TOMM40L, TTR, MYO6, MYH7B, IMMP1L, TCF12,
INSC, TMEM234, IL18RAP, TPD52L1, INTS5, ZNHIT3, YIF1A, RPL30, JUP, BAZ1B, ATXN1L, MNAT1, MRPS31, ATP6V1H, TMEM231, AGL, CRIM1, KRTAP2-3, ZNF490, SLC25A12, MASP1, MICOS10, RHOBTB1, DZANK1, PEX19,
AK5, ZNF181, SLC25A27, RPS25, TNFRSF17, STX2, MYO18B, ZNF219, ATP6V1G2-DDX39B, ATP6V1A, RFTN1, GALC, TMEM217, ORMDL3, COQ8B, EMC4, SKP2, KPNB1, UBN1, POLR2I, ALG2, ZNF12, MYO5B, KHK, WBP11,
NYX, CCDC9, RGS22, MCOLN1, FCF1, MBP, GTF2I, VEGFA, HYPK, SNX8, HIPK3, CAMTA2, NME8, RRN3, RSL1D1, RPN1, TEX50, CDCA7L, NPHS1, AAAS, GALNT17, NUP85, NDUFA3, CROCC, KLHL15,
EIF2S2, DDX31, TATDN1, USP20, DARS2, NCAPG2, PARL, MYO1G, METTL16, RRP1B, C5, MRPS11, CCDC25, TFB2M, FUT1, NUDT5, TAF2, CAMTA1, STYK1, SERINC4, RPS23, MPLKIP, ARG2, STK31, P4HTM,
CCDC71, IL11RA, NFE2L2, DCP1B, STX10, GUK1, NFIB, THBS4, MTFR2, LAMTOR4, WDR70, DNAJC24, DENND3, DMGDH, LRRC41, HDGFL2, PRR4, OXSR1, CCDC191, SATB2, MTRES1, STIP1, MCM8, IFT43, RPL26L1,
HTRA2, GNPTG, SETD5, NIF3L1, GPN1, CCM2, ESYT1, DROSHA, ADPGK, RPS6, COX8A, AURKAIP1, PRDX5, PPP4R1, MYO19, RPS11, ERGIC2, RPL4, METTL8, CBX6, RNPEPL1, CNOT1, HOMER1, RFC2, ZZZ3,
CD53, PRMT5, HELZ, SMIM7, MPDU1, STOML1, DGAT1, MST1, RNF181, REV3L, TBC1D17, VTI1A, MZT2A, PPID, ANO6, GTF2H1, ONECUT2, ZFAND5, MCRS1, TAOK3, MEGF10, SIRT6, PSMC1, RPS5, VSTM5,
WBP1, PPP1R8, RPRD1B, KBTBD4, SENP7, TMEM243, GOSR2, SZRD1, CDADC1, AAK1, GATM, ASCC3, GINS1, SCAND1, SMC5, MTIF3, CRIPT, NIPSNAP2, RABEPK, MYNN, FBXO4, DUS4L, KPNA6, NLRP4, HSPB6,
SPINK5, SCAF1, TPP1, EFTUD2, PEF1, PTEN, PAAF1, MRPL30, MARF1, IGF1R, KIAA0930, MITD1, UBE2D3, CDC20B, GTF3A, KDSR, ATG101, SPATA33, LIN52, NBN, AARSD1, SPPL2A, WAPL, SLC38A12, XRN2,
ASCC1, RPAIN, CIAPIN1, H2BC13, WDHD1, INTS14, HNRNPAB, SLCO1B3, TIMM29, CREG1, APOOL, ADGRF3, ATF1, CLBA1, EPRS1, SSRP1, SLC25A4, VPS13D, EPHB1, PIGG, EXOC7, RSPRY1, APH1A, DERL1, PRPSAP1,
TRMT2B, DNAI1, B3GALNT2, DLG4, ZNF705A, FTCDNL1, MORF4L2, RPL7A, NR1H3, ADAMTS2, FJX1, DEPDC5, PCBP1, CLCF1, PAIP1, NEK1, SPTLC1, MVK, HOOK3, CYCS, NCBP2AS2, ARV1, CPSF3, TUBGCP3, MTARC1,
TBC1D4, MDFIC, SLC35H1, MIDEAS, CENPBD1P, SF3B6, TMEM245, TRIAP1, FAM229B, KAT8, ADGRE1, SF3B5, OFD1, KPTN, MRPL54, REPIN1, FIZ1, PCNP, FANCB, DDHD2, NOXO1, FBXW2, RNF115, STX16-NPEPL1, STK40,
TUFM, UBE4A, KAT5, MDC1, WWOX, NUTM1, TMEM102, RASAL1, ARID1A, SELENOS, NOP53, NDUFA2, RPL21, SULT2B1, SUCLG2, P3H3, SCAMP4, CDK19, DAGLB, OSGEP, TOPORS, TNFAIP3, ANKRD11, ATAD5, ATG4B,
MYL6B, NIBAN1, TBCE, CAPN2, ARMC8, PGAM5, LIG3, NAA35, DAXX, MOB2, OXNAD1, NUDCD1, PSKH2, ZNF302, ATP6V0C, CENPH, LSG1, TERF1, DMWD, BTF3, AHSG, SRD5A3, VARS2, TUFT1, CTNS,
VAMP1, LSM1, SMARCC1, PIGN, ADNP, ETFDH, GATAD2B, GRIPAP1, GYS1, AP3S2, PPP1R12A, SEPTIN11, KNSTRN, NDC1, NANP, C1orf35, DERA, SLC50A1, ARFIP1, POC1B-GALNT4, RNF141, NDC80, TTC21B, ZSWIM4, DNAH12,
SGO2, H2BC4, ATXN7L3, FBXL6, RPLP2, TMEM183A, TRBV27, DPH6, TRNAU1AP, UBE2V1, NCAPD2, SLC41A3, TMSB4X, NDUFC2, IFTAP, COX4I1, EGF, TBX3, SMU1, DDX19B, KIF20B, GLO1, CYRIB, KIAA2013, DOP1A,
LDLRAD3, TAF11, ZKSCAN5, ATRAID, TMEM258, SLC25A36, ZNF787, IFT20, PCBD2, BRIP1, NLRP1, DHRS2, GIN1, RIMS1, GJA1, DIAPH1, MRPL40, OSER1, DCBLD2, COQ4, WDR77, NCOR2, GCC2, SEPSECS, GARS1,
DEFB110, METTL25, NOL8, ASCC2, COPS7B, P3H4, PFKM, CMTM2, SNRPA, SMOX, VCP, POLR1H, POLK, DIS3L2, PSMG2, SSU72, UBE3D, PATJ, ZFC3H1, CFAP52, ATXN3, ABRAXAS2, RNF5, AIFM2, MTR,
RFXANK, CSNK2B, ZBTB20, RNASE1, TRMT1, ADAM12, ZNF205, PIGW, PRKACB, PHC3, TBP, ATP6V0A4, CCDC97, EFCAB14, GOT2, TMEM40, NOP10, REPS1, ITFG1, PIK3CA, DPCD, ZNF148, PBLD, MTF2, CHP1,
THAP1, PPARGC1A, YIPF6, SSNA1, ATP2A2, NDUFC2-KCTD14, HPF1, WDR13, CHURC1-FNTB, COX16, EPHX1, DUSP13B, CCDC88A, GRAMD1B, ZSCAN5A, RPS19, NAA60, MZF1, ALDH4A1, VPS11, TSNAXIP1, ZPR1, CNEP1R1, TLR6, RBM19,
PRORP, TSN, ATF2, NSA2, NECAB2, CNNM2, LENG8, HNRNPDL, ZFP36L1, SH3GL1, RAB6A, ATXN2L, TPD52, ST7, ARHGEF25, CDYL, OAT, NPM3, GDF9, GPBP1L1, ATP5MF, TM2D1, RAB30, WWP2, SPIRE2,
RC3H2, EEF1B2, ZMAT5, GIPR, TIMM22, CCDC38, TGFBR3, TUT4, C12orf60, C6orf62, KEL, UFC1, ALS2, TK2, ZNF397, C8G, NXF1, IL18, TEX19, GLRA3, ANXA2, POLQ, FKBP15, HACE1, EIPR1,
MCPH1, JMJD4, YPEL2, NOS3, RAD17, RBM17, VPS28, NCOA4, CDC16, ZNF596, TAOK1, PYCR2, ASXL2, PTPN12, SMPD4, MRPS18A, QTMAN, PPP2R5B, TTC29, OTUD3, FCGR2A, VPS50, ERH, SLC6A15, PDE7A,
UROS, TSLIG3B, RAD50, ANKRD13C, SPACA9, MAGEA8, EXOSC7, DDX25, FANCM, ORC1, FHAD1, GATC, SRP19, IPO9, GALNS, ST6GAL1, MRPL35, LYN, ZBTB9, MAPK12, ARHGEF3, KCNRG, NSMCE1, BRWD1, EIF3E,
BORCS7-ASMT, BTN3A2, GEMIN8, SPATA7, ZNF688, KIF20A, RFESD, SLC25A32, NGLY1, BRF2, ARID3B, SRFBP1, PRMT1, MED21, ODR4, HPS4, RELCH, MEAK7, SPAG9, ZNF138, GYPE, PRRC2C, RPL6, ANK2, GREB1,
SRRM5, HDIP1, CCNL2, KLF6, BAG4, RNF166, PSMA7, RIC8A, TACR2, ARL16, UBXN8, DRAP1, SLC4A1AP, LYSMD1, USP40, REX1BD, COMMD6, MED16, C6orf52, LRIG2, C9orf72, DHRS1, KRR1, UQCC4, CLIC1,
DYNLT2, TXNRD2, UQCC3, FOXRED1, NR3C1, FLI1, TINAGL1, ZNF2, GCDH, TYW2, SPP1, FAABTP, ITFG2, CNOT4, ZSCAN21, ZNF551, SFN, WRN, CENPQ, ZNF268, CFAP298-TCP10L, COX6A1, METTL3, BCAS2, NOL7,
AGA, HSF2BP, ZNG1B, ATP13A4, GPN3, ME1, SDR42E1, SLC3A2, MRPL53, AKAP19, MIA, NUP205, RPA3, TDG, ZNF23, RNASEK, TTLL4, SLFN12L, MEIKIN, PICK1, EMD, MAGEA6, EEF1AKMT1, AGK, ZNF106,
MOB1A, CDK17, KATNB1, POLR3B, MRPS33, MFAP1, MAP4K3, ACAD9, SF3A1, RECQL4, MCM4, COXFA4, TMEM116, PHLDA2, MECOM, PEX12, PNPLA8, MCF2L2, FBRS, PAFAH2, PCNX4, APBA3, SOX13, TMED1, RPL5,
MICU3, TTC7A, CFAP91, CDC42BPB, TMEM242, EARS2, RPL18, TTC13, AIRIM, PPWD1, RAMAC, UTP23, CAPS2, SAR1B, EML6, ZNRD2, RPS18, POLDIP3, RAG1, AASDH, RNF130, TMEM38A, RAPGEF3, PNPT1, JMJD1C,
EOLA2, VILL, KLHL3, TRIM27, RTF1, POFUT1, MVB12A, POLL, NT5C2, DMTF1, TMEM69, RNF8, SLC35B2, CSTF1, BLZF1, MSANTD2, CFAP74, MYBPC1, MTHFD2L, GUF1, MYPN, RAB11FIP2, KHDC4, BTBD9, INAFM1,
GMEB1, POLR3C, DNAAF3, PATL1, CDK7, UTP4, ALG3, JPT1, CBX4, SH3BP4, QKI, AFG2A, LAMB3, HDAC8, CDK4, ADCK1, ACAP3, NSRP1, RNF167, PTPN11, STARD3NL, PEX16, ZNF841, INTS9, RBM45,
TIGD6, DBP, PPIL4, AKAP3, TK1, RGS5, MUL1, MYZAP, ROMO1, UBR7, PIGK, TRAFD1, SH3BP5L, DST, FAF1, ATRIP, RTL8B, PFDN4, RPP30, PPIG, KPNA2, BFAR, HEXA, CSHL1, MRPL3,
OXSM, MIS12, NOP9, MUS81, ARL2, NEK4, ABHD14A-ACY1, CD2AP, SSR4, RNF123, RAP2A, ATP5PD, GORASP2, TGS1, DPAGT1, CPAP, ERAL1, SLC36A1, RBM15, LAMP1, STMN3, RPTOR, CYB561D1, IPO11, SIVA1,
LEO1, AOPEP, PNRC2, RANBP3, NME6, RER1, LFNG, NRG4, XAB2, CCDC190, CENPI, CRPPA, POLR3F, CTNNA1, CS, EGLN3, GRTP1, MACO1, HYCC2, SAMD4B, ARSK, PEX11B, CRBN, DCAF6, KRT18,
MED24, TWF1, SS18L1, CYP2R1, MAF1, COA4, PAX8, ENTR1, YAE1, ANKRD54, EML2, LIPT2, SMURF2, IL40, MICALL1, DIS3, PYGO2, INTU, PDIA5, ZNF451, MYCBP2, WASHC4, FBXO38, MYOCOS, SHPK,
POLR1A, SCRT2, MMADHC, SRXN1, TRMT10B, DNHD1, TEFM, PCLO, HMBOX1, STAM, RBM4B, GPCPD1, CP, FBXL20, DPH1, CWC25, STRADA, TTC31, GOLGB1, TMED4, ABHD14A, LILRB4, CASTOR3P, SRGN, FRA10AC1,
BCL2L13, TBC1D20, MCM3AP, ARF1, VKORC1, EIF6, AARS2, MTRR, TOP3B, SLC35B4, NADK, TXNL4A, PSMD10, PABIR1, INTS4, ZNF655, CRY1, RERG, C2CD3, GRPEL2, TBCB, PELP1, DDX10, MTO1, NKPD1,
ASF1A, GPRC5C, ZGPAT, BSDC1, ZNF227, APBB3, FAM199X, MRPL12, CES2, PRIM2, NLRP11, RABGGTB, RCC1, C1S, TYMS, BASP1, SNX1, LINS1, CCKAR, TTC19, RNF139, CFAP68, MTHFR, IQCB1, CDKN2C,
XRCC1, FAM174C, ME2, NAA16, RETREG1, ZNF407, ISLR2, TTC32, PCNX3, GOLGA3, MANBAL, AHCYL2, WDR33, DCTN3, CCNB1IP1, NSDHL, EXT2, CKAP2L, SIN3B, INTS12, AFTPH, ZDHHC7, SAP18, PEX26, SLC25A26,
ATP6V1G2, SORT1, GTF3C2, RRAGC, VPS29, FAM162A, PPP2R1A, IFT88, FHIP2A, CCDC146, SLC6A12, PPP2R3B, GNG4, DPP4, SCGB2B2, ZNF668, NAA50, RASSF2, SAC3D1, TRIP12, MICOS10-NBL1, TDRD3, BAP1, ITPR1, SDHAF3,
MRPS7, NOL11, NDUFB3, KYAT1, TRPC6, ATG5, ZSWIM1, ZKSCAN3, ZNF592, SETDB1, FAM156A, ANAPC15, STXBP1, PRKAB2, SPA17, AZIN1, RUFY1, DNAAF10, MYL5, CTTNBP2, ADH4, UGDH, TIPIN, PSMG3, RFC4,
MDH1, COMMD1, MBD1, PEPD, C2orf69, TBL3, YIPF5, SERPINI1, NOL9, UBE2E2, FEM1B, PAX9, SPAG5, CCSER2, GLYR1, PHKB, DLG2, SDCCAG8, DGKG, PLPP3, CDC42SE1, MR1, SLC41A1, FBXW5, NECAP2,
HDGF, DNAAF5, GATAD1, RCOR3, VCF2, CREBL2, DENND6A, PCGF1, ABCA5, PIGT, ZNF251, ATXN10, SMCO4, SAMD13, SCRN2, STK35, TCF7, GID4, MRPS18C, KDM4C, CATIP, PTN, ARPC5, DHX58, YLPM1,
EIF1B, EMC2, PCNA, FBXO11, ATG13, TRBV29-1, NOP56, TAF9, APOBEC3A, RGL2, TEX11, GTF2E1, SMIM3, ZNF706, EMC6, PTDSS1, FERRY3, SQSTM1, TREML4, ZSCAN30, COPE, ZNF391, KRT39, ARFGAP1, RHCE,
ATP5MF-PTCD1, FGD5, C3orf86P, CHURC1, CTDNEP1, DUS1L, PLIN1, TLX2, ZNF185, SMARCAD1, NCOR1, TSR3, DMAP1, PSMB6, GFM1, LNP1, DCAF5, RPA2, TAMM41, SKP1, COX5B, RCBTB1, BIN3, ELP5, EPC1,
PSAP, IMPA1, NCBP2, DDX51, GARIN2, ATF6B, ERCC5, POLH, ZNF235, SS18L2, PEX11G, ANKRD46, ANKRD61, KIAA0586, COX10, PPP2R5E, APIP, DDX18, PMS2, KCNJ13, DNM1, BAHD1, LZTFL1, FDXACB1, KLHL26,
MRPL44, RAB35, NEK2, GMFB, TSSK6, FAM149A, OSBP2, ZNF143, ADAMTS10, CFAP44, UBA5, LCP2, AGBL3, CTSA, SORBS1, CDC7, PRMT7, PDS5A, CCDC186, PRMT3, CLTCL1, RTN4, ZKSCAN4, DENND2D, ATM,
ARID3A, MTG2, MRPL51, HERPUD2, MAP2K1, CSDE1, CDIN1, DHTKD1, PRKAB1, DRC9, MFAP3L, GON4L, AKAP17A, ASXL1, CFAP36, DRC4, DNAH9, HYAL2, SMAD5, PGBD4, RTEL1-TNFRSF6B, SLC15A4, CNOT6, RABL2B, H3-3A,
POLR1F, ROM1, MED11, RBM42, PABPC4, TMED7, MAP3K4, RPS15A, FASTKD4, AHCY, NSUN6, DNAJC25, WDR44, DCTN6, KRT8, BCDIN3D, OPA1, PWP1, SH2D6, SLC26A7, PPP2R2A, NKD2, ZNF791, SPC25, RCN1,
TENT2, ZNF572, ARHGAP11B, GHITM, IRF2BP1, RPAP3, POLD2, TRO, ABCB9, ZNF414, PSMB3, STRBP, ZNF300, ST3GAL5, COPS7A, CDV3, PTPN22, ATP5MJ, TEPSIN, MAGOH, GOSR1, EEFSEC, PSMD12, SLC66A1, MRTFB,
SCPEP1, RBM15B, ZNF829, PSKH1, MED25, INO80, TSC1, WIZ, REXO5, ESS2, LRRC59, CENPW, PURA, TMEM267, SLC26A4, CCDC169, CWF19L1, PRRT1, STARD3, CEP89, ERCC8, TIGD4, PSMB4, SSX1, TICAM2,
PXMP2, CCNL1, HOMER2, ADAM28, EEF1AKMT2, RMND1, GPR107, ADSL, NUB1, C9orf78, PRSS23, PCYOX1L, COX17, LONRF1, UBE2F-SCLY, MED31, SLC2A2, BECN1, CYREN, TMEM135, SIRT3, SKIC3, RNFT2, NIP7, KY,
DYRK1B, PRPF3, NAA20, SECISBP2, SNRPB, DOCK5, AKNA, PDCD10, LRP1B, ITGAE, UNC80, BMP2K, H2BC18, PRKCH, POLR3G, CAPZA1, CIAO2B, ERCC1, TSC22D1, HMGCL, MAP4K5, PTOV1, CTDSPL2, HIRA, TENM3,
SRP9, POC1B, UNKL, LRRK2, TMCC2, PRCC, POLE, CENPF, TMEM256-PLSCR3, BICD1, RRP36, THADA, XPC, DPP9, FAM107B, RPIA, PYM1, AP1AR, VAMP3, AGFG2, EIF5A2, C5orf22, SMC4, BRIX1, OCIAD1,
ZNF16, DPM1, BBS9, SP110, CCDC73, EEF2, HARS1, NDUFA11, EHMT1, LYPD5, DESI1, PRMT2, CYTH4, BICRAL, TCTN1, OR11H6, KCTD9, ENO1, COX7C, NLRC5, GPAM, NMNAT1, CDKL3, ANXA3, USP54,
STOML2, MPND, TERF2IP, PAQR5, ANKRD44, ECE2, LANCL2, TONSL, SCNN1B, EIF4E3, FDFT1, BLCAP, TSC22D3, PSMA1, PPP1R2, DIDO1, AMD1, METAP2, ZNF598, HECW2, ACSM3, PSMF1, TREML2, ZFPL1, SLC35A3,
ZEB2, LTBP1, NADK2, ZBTB49, ZNF17, CCDC28A-AS1, APBB2, NOLC1, MIDN, CCDC150, SLC25A51, NOL6, COX6B1, SH2B1, ADPRHL1, DGLUCY, EIF2B5, SPDYA, NDUFS8, PHF1, PPP1R18, RFC1, TMEM232, FARSA, MINPP1,
SMUG1, RXYLT1, G6PD, DPY30, LRRC49, VIM, UTP18, CFAP69, TRIM35, SORBS2, SLC16A6, MAP3K7CL, HEATR5A, MAN1C1, POLR1B, PIERCE1, ASPM, PRKRIP1, SH3BP5, C21orf58, DSE, NLE1, RFT1, ANAPC2, TMEM167B,
CAPN1, PGBD1, NDUFS4, MTG1, MRPL20, PCYT1A, KEAP1, CHKB, RTN4IP1, ANTXR2, DHX30, JMJD8, ZNFX1, PSMD3, SEPTIN7, BAIAP3, UNK, SLC16A10, FNDC3A, MAZ, SAXO1, BCAS3, MAP2K2, GSTA2, PHF5A,
CCDC12, SFSWAP, FOXM1, FAM13A, JPH4, UROD, PHKG2, PCNT, MED9, NEK5, SYT17, PCBP4, NDUFV1, CFAP298, IQGAP2, HGFAC, BAIAP2, NUDT1, ACADSB, CCNK, GTPBP8, HIBADH, ZNF7, ACBD3, NSUN3,
MOSPD2, WDR81, ADGRL1, TRAPPC4, GLI1, OR10X1, ATG16L2, ASAH2, GRWD1, EPS15L1, CD69, ADD2, ANKAR, LRSAM1, VMA12, RPUSD4, FBXO22, OGFOD3, USP9X, SSR3, TAF5, METTL26, PPP6C, FBXL13, ZNF501,
EMC8, QTGAL, SNRNP70, RSRC2, THEM4, ATG12, ZNF35, ATP6AP2, DEAF1, SPCS1, MTCL1, CC2D2A, PPIP5K2, ACSL6, ARPC5L, PILRB, DDX47, RNMT, DNAJB1, SEL1L, PGRMC2, IKZF4, PTPN23, TOM1, ICAM5,
DDR1, ZC3H3, ZFAND2A, NUP210, TSSC4, MMUT, VAMP4, ZNF711, ARL5B, E2F6, PGP, CDIP1, PRADC1, CAPN15, CEBPZ, PTCD1, TSPYL4, MBIP, TRMT6, SEPTIN1, IFT140, NUP43, UCHL3, TBC1D13, SEC61G,
WDR37, DOK1, EMG1, ATP6V0A1, BRD8, TBCCD1, ATP6V0D1, MAPKAP1, CTDP1, MALSU1, TBCK, PAK4, SURF4, KDM5A, GXYLT2, ATL2, RFC5, FBN3, BCL9L, CSAG1, DDX39A, MXD1, IST1, OR2B6, RPL14,
BTAF1, SLC36A2, FNBP4, FRYL, GFM2, DRG2, GFI1B, ADD3, PI4KB, MVD, FCSK, LYVE1, BCLAF1, GALNT16, TMEM134, RPL11, ZBTB48, TEC, TTC39A, LMNA, EHHADH, KANK1, ZNF709, ZNF197, HIBCH,
HAUS2, MTPAP, MARVELD3, PYGL, GTF2F2, INPPL1, ZNF785, ZSWIM7, H2AC11, VRK3, SMG7, LBR, FAM216A, FRMD6, UBOX5, EIF3D, AQP7, H2BC9, PRDM1, MED6, SREK1IP1, ANKRD13A, ZNF770, COMMD9, PDE3B,
TXNDC17, SLC4A7, SPRYD7, RNASE12, KIAA1191, MAP1S, LRP1, PSMA3, STARD9, ARL6IP1, COX6C, TAF15, ARPC3, EPPK1, MYC, RPL23A, ACOX3, DNTTIP1, NRCAM, ACOX2, KMT5A, OR2F2, AHSA2P, GSDMC, CDK11B,
NME2, ERCC6L2, VPS39, PARD3, TRAPPC9, UNC45A, FNTB, PAF1, HAO2, SCAMP5, TIGD7, ASPSCR1, RNF114, TOMM7, NDUFB5, KLK2, MYO5C, SZT2, PRSS3, SGF29, TMEM126B, CSNK1G3, CKS2, EIF3J, NUFIP2,
ZFHX2, ZFAT, FAM9B, TAF13, PBRM1, METTL18, FIS1, HNRNPC, ELAVL1, STAT6, TAFA2, MRPL22, KDM3B, PADI4, TYK2, UBLCP1, ZNF225, SCRIB, TTC23, KDM3A, RPL36, CLOCK, NSUN2, MFSD2B, IMPG1,
PLXNA2, SLC8A2, TREX1, PTK2, PINX1, PLOD2, AAMDC, ANKRD1, NDST2, CASC3, ATP5MC1, GTPBP2, CCDC28A, ITPKC, TUBA4A, DGUOK, TMEM87A, PDE11A, RYR3, WDR62, SIAE, PARD3B, BUD31, BYSL, ZNF575,
PDE4D, PPP6R1, RABL3, PPP1R12B, SERTAD3, PPP4R3B, CCR3, TNFAIP1, THEM6, ZNF136, HSP90AB1, VPS18, ZNF283, EIF4A3, DPH3, DNAI4, ALG10B, ARHGAP19, DGCR8, LEF1, KLHL18, BEST3, SMARCD2, TMEM248, SFT2D3,
NAA80, ATG2A, ZNF623, C1orf52, PURG, MKKS, FAHD1, HPD, CLK3, PSMA4, IFT46, NANOS3, EXOC4, ICE2, SLC27A1, ORC4, MIPEP, TFCP2, CEP57L1, ASH2L, ATF6, ABCC3, NKAP, ERLEC1, TMEM212,
NFYC, CCDC85C, RNPS1, VDAC3, DEPDC1B, THOC2, HNRNPK, MON2, EPHX2, FTCD, TAMALIN, ZNF544, ZNF473, ABCC10, TWNK, PNLIP, ACTB, DCX, RAD9A, UQCRH, DSTYK, GAPVD1, ERCC3, GDF11, MYSM1,
KIDINS220, KLC4, MRM2, F11R, TIGD5, METTL25B, ATP5F1D, MPV17, PLA2G12A, PSMC3, POLR3A, NOC3L, MYEOV, ATP9B, FITM2, AMDHD1, TM2D3, PDE1C, CDC123, PUS3, BRF1, SNTG2, MAPKAPK5, WDR31, NTHL1,
CANX, SLC35A5, DOHH, HEATR1, PFDN2, SEC14L1, PPP2R3C, MTMR2, VPS52, EIF4G2, SLC22A7, CTTN, ZNF26, ZFP91-CNTF, UNC50, LMLN, ZNF221, MDM2, RPS3, TRMT13, OXLD1, ACO2, PPIL3, GNB5, PMPCB,
URB2, TAF6L, ZCCHC10, ADAP2, MRPL27, MRPL48, TMA7, ZNF548, ZNF576, NUCLEOLIN, ZNF622, AP1S1, OSTC, GLB1L, PSMD4, TYW1, USP49, NOP16, LTA4H, PGK1, HNRNPH3, HSP90B1, COX7A2L, EXOSC9, TRIM23,
TUSC2, OBI1, ARHGAP12, MAP2K4, WDR3, DAB2, MRPL57, PPP4C, C9orf85, GBF1, SEC24C, CPPED1, NEURL2, SNAP47, ZNF230, TRIP6, SNRPG, LAS1L, PCM1, RNF187, CFB, TSSK4, PIGU, DGAT2L6, SLC12A8,
GLRX3, COPA, ARL13B, POU6F1, OSCAR, NUP58, TMT1A, POP4, XBP1, QNG1, ZNF534, COPS8, WDR73, PRRC2A, AUP1, ZFYVE26, ZSCAN2, CCAR2, RETSAT, CRYAB, TRIM38, PTPRN, EDC3, KDM5C, ERI1,
PGAP3, C19orf38, FAM117A, JRK, B3GAT3, ACAD11, NUCB2, SAFB2, COQ8A, KIAA0513, PAPLN, CBLL1, SEC23IP, INTS2, RIN1, MMACHC, METTL13, PPP5D1P, ANKRD42, BRD2, RPE, DPM2, MYL12B, GABRR3, MRC2,
ARHGEF10, STX17, SNRPB2, KCNN3, TBC1D22A, RPS28, EXOSC4, DDX42, SOS1, SLC25A53, ANKHD1-EIF4EBP3, PIGB, WDR1, PRR14, HASPIN, TACC1, CENPS-CORT, MSL3, DNAAF19, ACTL6A, PLTP, NAPEPLD, THAP7, USPL1, DNAJC13,
FGFR4, CFAP107, PIK3C3, H2AC7, CRK, GPALPP1, INTS7, BCAP29, GDI2, ZNF805, CDK12, OTUB1, WDR75, RPS27A, ATP5PB, MED29, CYP51A1, LY96, SUDS3, PARP6, SCNM1, CCDC158, ABCF2, SLC30A6, CTSD,
DUS2, LARS2, TMUB2, IFT122, MTBP, UACA, PARPBP, SYAP1, EXOC2, DYM, PHKA2, BOD1, MRO, DNAJC2, ACSF2, BLOC1S5-TXNDC5, ABCB7, GMPPB, ATAD3A, PDHX, HTATIP2, KNOP1, RAD54L, QSOX1, MYL11,
MKS1, PRH1, PCSK6, SLC39A7, IL5RA, BACH1, MRPS34, CDC25B, RFC3, RSF1, RPS27, TM9SF4, ACSF3, APBB1IP, MAEA, CREB5, FYTTD1, FASTK, VSIG1, ITGB7, RAB1A, CCDC83, KXD1, FBRSL1, ATP11C,
CRYGS, PSTK, RPS6KA1, ELAC2, CWC15, FOXP1, CHST8, VPS26A, IQCF1, PTCH1, EFHC1, BORCS7, GSTP1, SLC40A1, NR6A1, UBXN4, AMELX, CCDC88B, MRPS16, PNKP, RUBCN, CALR3, PDIA6, ZNF446, DPP3,
POLR2K, IQANK1, EEF1AKMT3, RPL39L, TPRA1, FTSJ1, HIGD2B, ATPAF2, BBS1, LSM10, PRSS55, PSMD7, ZNF408, PCED1A, ZNF146, SHPRH, TRMT10C, QPCTL, TMEM256, ZNF432, CD163L1, LTO1, COPS4, SCYL3, TANGO2,
CEP44, GCHFR, BBIP1, WDR25, ZCCHC8, KIAA0825, SF3A3, MT2A, SRSF1, RHOQ, ALDH3A2, TOP1MT, SON, RECQL5, SNX19, TUSC3, POGZ, EBAG9, CCDC142, RANBP2, GLT8D1, IBA57, GPR85, TNS1, GYPB,
CHUK, EEF1AKMT4, S100Z, EDC4, TRAF6, SMOC1, ANKRA2, TXNDC9, SLC25A28, PRR5, FAM174A, ORC3, UBXN6, ZNF266, MTMR3, ING3, TBC1D2B, PNN, ENTPD6, TTC14, FAM219A, CSF2RB, DPH7, SF3B1, ZNF653,
PTBP1, MRPL1, POSTN, FAM228B, EWSR1, TINF2, SGTB, SELL, ANKUB1, PNPO, TLN2, VANGL1, BRD9, GSK3B, GPSM3, GATAD2A, PIAS2, C15orf40, TTC33, RNF40, MFAP3, ZSCAN16, MASTL, VCPIP1, PTPMT1,
MAGEH1, NCLN, FAAP24, ATF7IP2, TMEM68, AKAP1, PTGR3, RPL26, ARRDC3, COG2, XRCC2, CTSK, METTL1, MYOT, MPZ, DAAM1, GLB1L2, PLAGL2, PEAK1, LUC7L2, INTS3, CRYBA4, RPL7L1, CEP162, ZNF566,
UTRN, OTOA, GPKOW, POMT1, CETN2, C8orf33, RAB31, ETF1, METTL15, KLHL12, UBR1, SNAPC3, KRTAP12-1, COMMD2, TMEM129, SBDS, SENP8, ARPC1A, DHX38, CDC20, TLCD4-RWDD3, CDCA3, EIF3I, TBC1D10B, USP1,
ABCC2, RERE, RNASEH2B, CDK2AP2, CHID1, PCGF5, IL6, MRPS22, PCNX2, LIMS1, TPT1, USP8, RAD51B, HAX1, KRIT1, UTP15, SRPRA, PRPF4, PPP2R2D, ZNF165, MIA3, COIL, ANKFY1, PCID2, ANK3,
LINC02694, NUP153, GPHRA, SYT12, TFAP4, PTH, CWC27, SPTBN4, TNFRSF8, CALU, PKM, ZDHHC5, C17orf100, ZNF700, NUP88, LTN1, GMDS, CDK5RAP2, NDUFAF8, DUSP19, CNOT3, SPATA9, CRAMP1, CNP, PLEKHM3,
BMS1, IFT172, SEC61A1, POLR2E, XTBD1, TTC22, DNASE1L3, THUMPD3, XPO5, DENND5B, RSPO2, LIN7C, CSTPP1, FAN1, ZGRF1, ZNF775, DTD1, CHMP1B, ZNF226, RLF, BLTP1, NUTM2F, RPS24, BABAM1, RNF227,
CDIPT, ADAT3, ZBTB26, PPM1J, RASSF3, NDUFAF7, LSM4, DTWD1, ARPP21, DNAAF8, BUD13, ZNF317, CCNT2, FLAD1, MEIS2, PRPF8, DAP3, ZNF675

Transcription factor: EMSY (EMSY transcriptional repressor, BRCA2 interacting)
